# GTF3C3

Organism: Homo sapiens
Source: Enrichr library BioPlex 2017
Set type: proteins that physically interact with the named protein or belong to its complex
Resource: http://bioplex.hms.harvard.edu/

Genes (14):
- GTF3C5 (general transcription factor IIIC subunit 5)
- GTF3C2 (general transcription factor IIIC subunit 2)
- CASQ2 (calsequestrin 2)
- FBL (fibrillarin rRNA 2'-O-methyltransferase)
- POLR3E (RNA polymerase III subunit E)
- ZNF764 (zinc finger protein 764)
- POLR3D (RNA polymerase III subunit D)
- SDC2 (syndecan 2)
- BIN3 (bridging integrator 3)
- ZNF785 (zinc finger protein 785)
- STX6 (syntaxin 6)
- ZNF629 (zinc finger protein 629)
- CD44 (CD44 molecule (IN blood group))
- GTF3C1 (general transcription factor IIIC subunit 1)
